RNA metabolic process
Nakaseomyces glabratus CBS 138, Gene Ontology annotations

The cellular chemical reactions and pathways involving RNA, ribonucleic acid, one of the two main type of nucleic acid, consisting of a long, unbranched macromolecule formed from ribonucleotides joined in 3',5'-phosphodiester linkage.

Identifier: GO:0016070
Synonyms: RNA metabolism
Parent terms: is a nucleic acid metabolic process
Child terms with annotated genes: mitochondrial RNA metabolic process (5); tRNA metabolic process (75); RNA catabolic process (35); RNA modification (41); mRNA metabolic process (59); rRNA metabolic process (35); snRNA metabolic process (1); sno(s)RNA metabolic process (1); RNA biosynthetic process (236); RNA decapping (3)
Aspect: biological process
Further genes annotated only to more specific terms: 308
Evidence codes: IDA direct assay; IEA electronic annotation

Genes annotated directly (4):
- CAGL0J10208g: acts upstream of or within, IEA
- CAGL0K03729g: acts upstream of or within, IEA
- CAGL0M05159g: acts upstream of or within, IEA
- SUB2 (ATP-dependent RNA helicase SUB2): acts upstream of or within, IDA PMID:38743788
